# LTBR

Organism: Homo sapiens
Source: miEAA, NPInter mature

microRNAs (11):
hsa-miR-670-5p, hsa-miR-199a-5p, hsa-miR-6866-3p, hsa-miR-5195-3p, hsa-miR-520f-3p, hsa-miR-199b-5p, hsa-miR-211-3p, hsa-miR-204-3p, hsa-miR-145-3p, hsa-miR-196b-3p, hsa-miR-152-3p
